GO term: alpha helical protein insertion into mitochondrial outer membrane
Species: Gallus gallus
Database: Gene Ontology annotations
Description: The import of alpha helical and tail-anchored proteins from the cytosol and their insertion into the mitochondrial outer membrane.
Identifier: GO:7770059
Parent terms: is a intracellular protein transport; is a protein insertion into mitochondrial outer membrane; is a protein localization to mitochondrion; is a protein localization to membrane; is a mitochondrial protein import pathway
Aspect: biological process
Evidence codes: IEA electronic annotation

Genes annotated directly (2):
- MTCH1 (mitochondrial carrier 1): involved in, IEA
- TOMM70 (translocase of outer mitochondrial membrane 70): involved in, IEA
